GOBP_POSITIVE_REGULATION_OF_G1_S_TRANSITION_OF_MITOTIC_CELL_CYCLE
Homo sapiens, MSigDB 2026.2.Hs, GO biological process

positive regulation of G1/S transition of mitotic cell cycle

Exact source: GO:1900087

Members (51):
ADAM17, ADAMTS1, AIF1, AKT1, ANKRD17, CCND1, CCND2, CCND3, CCNE1, CCNE2, CDC6, CDK10, CPAP, CPSF3, CYP1A1, DDR2, DDX3X, EGFR, EIF4G1, FGF10, KCNA5, KMT2E, LSM10, LSM11, MBLAC1,
MIR208A, MIR214, MIR221, MIR222, MIR29A, MIR372, MIR495, MIR515-1, MIR519D, MIR520A, MIR520H, MTBP, PIM1, PLCB1, PTENP1-AS, RDX, RGCC, RPTOR, RRM1, RRM2, SASS6, STIL, STOX1, TERT, TFDP1,
UBE2E2
